# ADP catabolic process

Organism: Homo sapiens
Source: Gene Ontology annotations
Aspect: biological process
Evidence codes: IEA electronic annotation

The chemical reactions and pathways resulting in the breakdown of ADP, adenosine 5'-diphosphate.

Genes annotated directly (3):
- ENTPD1 (ectonucleoside triphosphate diphosphohydrolase 1): involved in, IEA
- AMPD3 (adenosine monophosphate deaminase 3): involved in, IEA
- NT5E (5'-nucleotidase ecto): involved in, IEA

Further genes annotated to more specific terms (37):
ADPGK ALDOA ALDOB ALDOC BPGM ENO1 ENO2 ENO3 ENO4 FOXK1 FOXK2 GAPDH GAPDHS GCK GPI HK1 HK2 HK3 HKDC1 LDHA PFKFB1 PFKFB2 PFKFB3 PFKFB4 PFKL
PFKM PFKP PGAM1 PGAM2 PGAM4 PGK1 PGK2 PGM1 PKLR PKM TPI1 UCP2

Identifier: GO:0046032
Synonyms: ADP breakdown; ADP catabolism; ADP degradation
Parent terms: is a purine ribonucleotide catabolic process; is a purine ribonucleoside diphosphate catabolic process; is a ADP metabolic process
Child terms with annotated genes: glycolytic process (37)
